Organism: Rattus norvegicus
Source: Gene Ontology annotations
Aspect: biological process
Evidence codes: IBA biological aspect of ancestor; IDA direct assay; IEA electronic annotation; IEP expression pattern; ISO sequence orthology; ISS sequence or structural similarity; TAS traceable author statement

Genes annotated directly (16):
- Agpat2 (1-acylglycerol-3-phosphate O-acyltransferase 2): involved in, IEP PMID:16150824
- Atp2c1 (ATPase secretory pathway Ca2+ transporting 1): involved in, ISS; ISO
- Flg (filaggrin): acts upstream of or within, ISO | involved in, TAS PMID:1693512
- Grhl1 (grainyhead-like transcription factor 1): involved in, IEA; ISO
- Grhl3 (grainyhead-like transcription factor 3): acts upstream of or within, ISO | involved in, ISO
- Klf4 (KLF transcription factor 4): involved in, IEA; ISO
- Krtdap (keratinocyte differentiation associated protein): involved in, IDA PMID:11054531; IBA
- Mansc4 (MANSC domain containing 4): involved in, IBA
- Ntf4 (neurotrophin 4): acts upstream of or within, ISO | involved in, ISS PMID:9973328
- Pou2f3 (POU class 2 homeobox 3): acts upstream of or within, ISO | involved in, IDA PMID:7682011
- Ppp3ca (protein phosphatase 3 catalytic subunit alpha): involved in, ISS; ISO
- Scel (sciellin): involved in, IEA; ISO
- Spint1 (serine peptidase inhibitor, Kunitz type 1): involved in, IBA
- Svep1 (sushi, von Willebrand factor type A, EGF and pentraxin domain containing 1): acts upstream of or within, ISO | involved in, IBA
- Ybx1 (Y box binding protein 1): involved in, ISS; ISO
- Znf750 (zinc finger protein 750): involved in, IBA; IEA; ISO

Genes annotated directly: acts upstream of or within, ISO (30):
- Fgf10 (fibroblast growth factor 10)
- Kprp (keratinocyte proline-rich protein)
- Ntf3 (neurotrophin 3)
- Gab1 (GRB2-associated binding protein 1)
- Krt2 (keratin 2)
- Egfr (epidermal growth factor receptor)
- Ovol1 (ovo like transcriptional repressor 1)
- Igf1r (insulin-like growth factor 1 receptor)
- Sharpin (SHANK-associated RH domain interactor)
- Foxn1 (forkhead box N1)
- Krt76 (keratin 76)
- Zmpste24 (zinc metallopeptidase STE24)
- Ptch1 (patched 1)
- Tp63 (tumor protein p63)
- Ift88 (intraflagellar transport 88)
- Insr (insulin receptor)
- Ift74 (intraflagellar transport 74)
- Tfdp1 (transcription factor Dp-1)
- Krt10 (keratin 10)
- Satb1 (SATB homeobox 1)
- Ovol2 (ovo-like zinc finger 2)
- Ppara (peroxisome proliferator activated receptor alpha)
- Ptch2 (patched 2)
- Cdkn2a (cyclin-dependent kinase inhibitor 2A)
- Cdkn1a (cyclin-dependent kinase inhibitor 1A)
- Ift172 (intraflagellar transport 172)
- Pou3f2 (POU class 3 homeobox 2)
- Kif3a (kinesin family member 3a)
- Notch1 (notch receptor 1)
- Pou3f1 (POU class 3 homeobox 1)

Genes annotated directly: involved in, ISO (8):
Ncor2, Grhl2, Acer1, Cers3, Plod1, Aldh3a2, Ncor1, Hdac3

Genes annotated directly: involved in, IEA (17):
- Lce3el1 (late cornified envelope 3E like 1)
- Lce3el2 (late cornified envelope 3E like 2)
- Lce1e (late cornified envelope 1E)
- LOC120100586 (late cornified envelope protein 1C-like)
- Lce1f (late cornified envelope 1F)
- Edar (ectodysplasin-A receptor)
- LOC102549828 (late cornified envelope protein 1E-like)
- Lce3d (late cornified envelope 3D)
- Lce1m (late cornified envelope 1M)
- Lce3e (late cornified envelope 3E)
- LOC103695131 (late cornified envelope protein 1C-like)
- Lce1b (late cornified envelope 1B)
- Lce7a (late cornified envelope 7A)
- LOC134485747 (late cornified envelope protein 3B-like)
- Lce3fl1 (late cornified envelope 3F-like 1)
- Lce3b (late cornified envelope 3B)
- Lce1g

Shown not to apply (1):
- Aloxe3 (arachidonate epidermal lipoxygenase 3)

Further genes annotated to more specific terms (259):
AABR07001416.1, AABR07033579.3, Abca12, Acvr1b, Adam9, Akr1c3, Alox12, Alox12b, Aloxe3, Alx4, Ankrd24, Anxa1, Ap3b1, Apc, Apcdd1, Asah1, Atoh1, Atp2b2, Atp7a, Bcl11b, Bcl2, Bcr, Casp14, Casp3, Cd109,
Cdh1, Cdh23, Cdh3, Cdsn, Celsr1, Cfap100, Cldn1, Cldn4, Clic4, Clic5, Clrn1, Clrn2, Col6a1, Csta, Ctnnb1, Ctsl, Cux1, Cyp26b1, Cysrt1, Dbi, Dicer1, Dkk1, Dll1, Dlx3, Dmkn,
Dnase1l2, Dsc1, Dsg1, Dsg4, Dsp, Dspp, Eda, Edaradd, Elmod3, Elovl1, ENSRNOG00000064129, ENSRNOG00000064486, Epha2, Ercc2, Ercc3, Evpl, Exph5, Ext1, Fa2h, Fam3c, Fgf7, Fgfr1, Fgfr2, Flnb, Fosl2,
Foxe1, Foxi3, Foxq1, Fst, Fuz, Fzd3, Fzd6, Gabra5, Gabrb2, Gabrb3, Gak, Gata6, Gba1, Gfi1, Gli1, Gli2, Gnas, Gorab, Grxcr1, Grxcr2, Hdac1, Hdac2, Hes1, Hoxc13, Ift22,
Ift27, Igfbp5, Il17a, Il18, Il1a, Inhba, Intu, Irf6, Ivl, Jag1, Jag2, Kcnma1, Kcnq1, Kdf1, Klk14, Krt1, Krt14, Krt16, Krt17, Krt25, Krt27, Krt28, Krt4, Krt5, Krt6a,
Krt6c, Krt7, Krt71, Krt72, Krt73, Krt75, Krt77, Krt78, Krt80, Krt82, Krt84, Krt90, Krtap6-5, Lama5, Lamc1, Lats1, Lats2, Ldb1, Ldb2, Lgr4, Lgr5, Lhfpl5, Lhx2, LOC102553726, LOC120093742,
Loricrin, Lrp4, Lsr, Madcam1, Mafb, Map2k1, Mcoln3, Med1, Mif, Minar2, Mir96, Myo3a, Myo3b, Myo5a, Myo6, Myo7a, Naglu, Nf1, Nfkbiz, Ngfr, Nherf1, Nom1, Nsdhl, Nsun2, Opn3,
Ovol3, Pafah1b1, Palld, Pax6, Pcdh15, Pdgfa, Pdzd7, Pias4, Pikfyve, Pla2g10, Plec, Plod3, Pls1, Pls3, Pnpla1, Pou4f3, Psap, Psen2, Ptprq, Pum2, Rac1, Rbpj, Rela, Rest, Rhbdf2,
Ripor2, Runx1, Runx3, Sav1, Scrib, Sfn, Shh, Slc39a2, Slc39a7, Slc44a4, Slc4a7, Slitrk6, Smarca4, Smo, Snai1, Sod1, Sos1, Sostdc1, Sox18, Sox21, Sox9, Spink5, Sprr1a, Sprr1b, Sprr2a2,
Srf, St14, Stard7, Stk4, Strc, Tecta, Tfap2a, Tfap2c, Tgfb2, Tgm1, Tgm3, Tmc1, Tmem132e, Tmem79, Tmprss11f, Tmprss13, Tnfrsf19, Tprn, Triobp, Trpc4ap, Trps1, Tsg101, Txnip, Ugcg, Ush1c,
Ush2a, Vangl2, Wdpcp, Whrn, Wnt10a, Wnt16, Wnt5a, Yap1, Zdhhc21

GO term: epidermis development
The process whose specific outcome is the progression of the epidermis over time, from its formation to the mature structure. The epidermis is the outer epithelial layer of an animal, it may be a single layer that produces an extracellular material (e.g. the cuticle of arthropods) or a complex stratified squamous epithelium, as in the case of many vertebrate species.
Identifier: GO:0008544
Parent terms: is a tissue development; is a animal gross anatomical part developmental process
Child terms with annotated genes: epidermal cell differentiation (182); epidermis morphogenesis (44); skin epidermis development (145)
